# SKIN (BULK TISSUE)

Organism: Homo sapiens
Source: Enrichr library ARCHS4 Tissues
Set type: genes most highly and specifically expressed in a cell line or tissue across uniformly processed public RNA-seq samples
Resource: http://amp.pharm.mssm.edu/archs4

Genes (2316):
A2ML1 A4GALT AADAC AADACL2 AADACL3 AADACL4 ABCA1 ABCA10 ABCA12 ABCA4 ABCB11 ABHD17C ABHD5 ABI3BP ABLIM1 ABLIM2 ABLIM3 ABTB2 ACAD9 ACE2 ACER1 ACER2 ACKR3 ACKR4 ACOX3
ACP3 ACP5 ACP7 ACSBG1 ACSL1 ACSM6 ACSS2 ACTA2 ACTBL2 ACTG2 ACVR1B ADAD2 ADAM15 ADAM21 ADAMTS1 ADAMTS12 ADAMTS15 ADAMTS5 ADAMTS9 ADAP2 ADGRA2 ADGRF2P ADGRF4 ADGRF5 ADGRG6
ADGRL2 ADGRL3 ADGRL4 ADH7 ADIRF ADORA2B ADRB2 ADTRP AEBP1 AFAP1L1 AFAP1L2 AFDN AGGF1P8 AGKP1 AGR2 AHNAK AHNAK2 AHR AIF1L AIG1P1 AJAP1 AJUBA AK4 AK8 AKR1B10
AKR1C1 AKR1C2 AKR1E2 ALDH1A3 ALDH3A1 ALDH3A2 ALDH3B2 ALK ALOX12 ALOX12B ALOX12P2 ALOX15B ALOXE3 ALS2CL ALX4 AMER1 AMMECR1 AMOTL1 AMOTL2 AMTN ANGPTL1 ANGPTL2 ANGPTL4 ANGPTL5 ANGPTL7
ANKEF1 ANKFN1 ANKK1 ANKRD22 ANKRD31 ANKRD35 ANKRD50 ANKRD65 ANKS1A ANLN ANO1 ANO2 ANO9 ANOS1 ANTXR1 ANXA2 ANXA2P2 ANXA3 ANXA8 ANXA8L1 ANXA9 AOX1 AP1M2 AP1S1 APCDD1
APLF APOD AQP1 AQP3 AQP5 ARAP2 AREG ARG1 ARHGAP10 ARHGAP23 ARHGAP29 ARHGAP32 ARHGAP40 ARHGAP42 ARHGEF10L ARHGEF16 ARHGEF19 ARHGEF28 ARHGEF34P ARHGEF35 ARHGEF37 ARHGEF4 ARHGEF5 ARL13A ARL14
ARL4AP1 ARL4D ARL9 ARR3 ARRDC4 ARSF ARSH ARSI ARSJ ARTN ASAP2 ASAP3 ASCL4 ASIP ASNSP6 ASPG ASPN ASPRV1 ASS1 ATG16L1 ATG4A ATG9B ATP10D ATP12A ATP13A4
ATP13A5 ATP1B1P1 ATP2C2 ATP6V0A4 ATP6V1B1 ATP6V1C2 ATP6V1E2 ATRN ATXN1L AVPI1 AVPR1A AWAT1 AWAT2 AXDND1 AZGP1 AZGP1P1 B3GNT3 B3GNT5 B4GALNT3 B4GALT2 BACE2 BAG3 BAIAP2 BAIAP2L1 BARX2
BBOX1 BCAP31P1 BCAR1 BCHE BCL11B BCL2L10 BCL2L2 BCL2L2-PABPN1 BCL6B BCL9P1 BCRP8 BDKRB2 BDNF BFSP1 BGN BHLHE22 BICD2 BICDL2 BIK BLNK BMAL2 BMP2 BMP2KL BMS1P10 BMS1P22
BMS1P3 BNC1 BNIP3P39 BNIP3P40 BNIP3P8 BNIPL BOC BOK BPIFB4 BPIFC BSPRY BTBD16 BTBD18 BTC BTG4 BUD13P1 C1GALT1C1L C1orf116 C1orf74 C1QTNF1 C1QTNF7 C1QTNF9B C1R C1S C2CD2
C2CD4D C3 C9 CA12 CA2 CA9 CACHD1 CALB2 CALCOCO1 CALD1 CALML3 CAMSAP2 CAMSAP3 CAP2P1 CAPN14 CAPN3 CAPN8 CAPNS2 CAPZA3 CARD10 CARD17P CARD18 CASKIN2 CASP1 CASP14
CASP1P2 CASZ1 CAV1 CAV2 CAVIN1 CBLC CBR3 CCDC150P1 CCDC172 CCDC3 CCDC33 CCDC80 CCDC85C CCDC89 CCER2 CCL13 CCL14 CCL17 CCL18 CCL19 CCL21 CCL27 CCN1 CCN2 CCN4
CCND1 CCNO CCT7P1 CD109 CD163L1 CD164L2 CD1A CD1B CD1E CD207 CD24 CD248 CD44 CD9 CDA CDC42BPB CDC42BPG CDC42EP1 CDC42EP3P1 CDC42EP4 CDC42EP5 CDC50B CDCP1 CDH1 CDH13
CDH16 CDH3 CDHR1 CDKL2 CDKN1A CDKN2B CDS1 CDSN CDYL CEACAM6 CEACAMP10 CEBPA CEBPB CEBPD CELSR2 CEMIP CENPP CEP170B CERS3 CES5A CFAP144 CFB CFH CGB7 CGN
CGNL1 CH25H CHI3L2 CHL1 CHMP4C CHODL CHP2 CHRNA9 CHST15 CHST3 CHSY3 CIAO2AP2 CIDEA CILP CIMAP1C CIMAP2 CITED4 CKMT1A CKMT1B CLCA2 CLCA3P CLCA4 CLDN1 CLDN16 CLDN34
CLDN4 CLDN8 CLEC2A CLIC3 CLIC6 CLIP4 CLPB CLTB CLTCL1 CLXN CMA1 CMKLR2 CMTM4 CMYA5 CNFN CNGA1 CNKSR1 CNOT12 CNOT6LP1 CNTN1 CNTN3 CNTNAP3 CNTNAP3P2 COBL COBLL1
COL10A1 COL12A1 COL14A1 COL15A1 COL16A1 COL17A1 COL1A1 COL1A2 COL21A1 COL3A1 COL4A1 COL4A2 COL4A5 COL4A6 COL5A1 COL5A2 COL6A2 COL6A4P1 COL6A5 COL6A6 COL7A1 COPZ2 COX6CP1 COXFA4L2 CPA3
CPA4 CPA6 CPEB2 CRABP2 CRACDL CRAT CRB3 CRISP3 CROT CRYAB CRYBG2 CRYBG3 CSF3 CSPG4 CSPG4P10 CSPG4P11 CST6 CSTA CT62 CTAGE15 CTAGE4 CTAGE6 CTAGE8 CTDSPL CTHRC1
CTNNBIP1 CTNND1 CTSG CTSK CTSV CTTNBP2NL CUL9 CWH43 CXADR CXCL1 CXCL10 CXCL11 CXCL12 CXCL14 CXCL17 CXCL9 CYB5R1 CYB5R2 CYBRD1 CYCSP38 CYGB CYP19A1 CYP1A1 CYP24A1 CYP26B1
CYP27B1 CYP2C18 CYP2J2 CYP2R1 CYP39A1 CYP4B1 CYP4F12 CYP4F2 CYP4F22 CYP4F23P CYP4X1 CYP4Z1 CYP4Z2P CYP51A1P3 CYP7B1 CYSRT1 CYTH3 CYYR1 DAB2IP DACT2 DAPL1 DAPP1 DCD DCN DCST1
DCST2 DCT DDR1 DDX31 DDX43P1 DDX60 DEFB1 DENND2B DENND2C DEPDC7 DGAT2 DGAT2L6 DHCR24 DHCR7 DHRS9 DHX32 DIO2 DIRC3 DKK2 DKK3 DLG3 DLG5 DLK2 DLL1 DLX3
DLX4 DLX5 DMKN DNAAF3 DNAH17 DNAH8 DNAI3 DNAJA4 DNAJB2 DNAJC19P5 DNASE1L2 DNMBP DOCK1 DOCK6 DOCK9 DOK4 DPT DQX1 DRC11 DRC4 DSC1 DSC2 DSE DSG1 DSG2
DSG3 DSG4 DSP DSPP DST DUOX1 DUOX2 DUOXA1 DUOXA2 DUSP13B DUSP14 DUSP16 DUSP4 DUSP7 DUX4L50 DYRK3 DZIP1L ECHDC3 ECM1 ECM2 EDAR EDARADD EDN1 EDN2 EDNRA
EEF1DP3 EFEMP1 EFNA1 EFNA3 EFNA4 EFNB1 EFNB2 EFS EGF EGFL6 EGFLAM EGFR EGLN3 EGR2 EGR3 EHD2 EHF EHHADH EIF4E2P1 ELF4 ELF5 ELL2 ELL3 ELMO3 ELOVL1
ELOVL3 ELOVL4 ELOVL7 EMILIN3 EMP1 EMP2 EN1 ENDOD1 ENDOU ENPEP ENTPD2 ENTPD3 ENTPD7 ENTREP1 EPAS1 EPB41L4B EPGN EPHA1 EPHA2 EPHA4 EPHB3 EPHB4 EPHB6 EPHX3 EPN3
EPPK1 EPS8L1 EPS8L2 ERBB3 ERCC6 ERMARD ERMP1 ERRFI1 ESPN ESR1 ESRP1 ESRP2 ESYT3 ETS2 ETV3 ETV4 ETV7 EVA1A EVA1C EVC EVC2 EVPL EVPLL EXOC6B EXPH5
EXT1 EYA2 F11R F12 F13A1 F2RL1 F8 FA2H FAAH2 FABP4 FABP5 FABP5P7 FADS2 FAM110C FAM13C FAM167A FAM180A FAM25BP FAM25G FAM43A FAM89A FANK1 FAP FAR2 FARP2
FASN FAT1 FAT2 FAT4 FBLN1 FBLN2 FBN1 FBP2 FBXO28 FBXO32 FBXO39 FBXW10B FBXW4P1 FCF1P5 FCGBP FDPSP7 FDXR FERMT1 FETUB FGD6 FGF10 FGF11 FGF7 FGFBP1 FGFR2
FGFR3 FHDC1 FHIP1A FHL5 FHOD3 FILIP1L FJX1 FKBP9 FKBPL FLG FLG2 FLNB FLRT3 FMO1 FMO2 FMO4 FMOD FN1 FNDC1 FNDC4 FOSL1 FOSL2 FOXC1 FOXD4L5 FOXE1
FOXI1 FOXL2 FOXN1 FOXQ1 FPR3 FRAS1 FREM1 FRMD6 FRRS1 FRZB FST FSTL1 FSTL3 FTH1P24 FTLP14 FUT3 FXYD3 FYCO1 FZD1 FZD10 FZD6 G0S2 GABRE GABRP GABRQ
GAL GALNT14 GALNT18 GALNT3 GALNT5 GAN GAPDHP49 GAREM1 GAS1 GAS2L1 GAS6 GASK1A GAST GATA3 GBP1 GBP6 GCNT1P3 GCOM1 GCSAM GDPD2 GDPD3 GEM GFRA1 GGCT GGT6
GIPC2 GJA1 GJA1P1 GJA5 GJA9 GJB2 GJB3 GJB4 GJB5 GJB6 GJC3 GKN1 GLDN GLI3 GLRA4 GLS2 GLT8D2 GLTP GM2A GNA15 GNG12 GOLGA2P7 GOLGA7B GPC1 GPR143
GPR153 GPR156 GPR21 GPR37 GPR39 GPR68 GPR78 GPR87 GPRC5D GPRIN2 GPSM2 GPT2 GPX2 GRAMD1C GRAMD2A GRB7 GREB1L GRHL1 GRHL2 GRHL3 GRIP1 GSDMA GSDMC GSDME GSTA3
GSTT2B GTF2IP14 GUCY2D H1-1 H1-2 H2AC12 H2AC13 H2AC14 H2AC16 H2AC17 H2AC19 H2AC20 H2AC21 H2AC6 H2AC8 H2BC10 H2BC11 H2BC14 H2BC17 H2BC18 H2BC3 H2BC4 H2BC5 H2BC9 H3C11
H3C2 H3C3 H3C8 H4C11 H4C13 H4C2 H4C4 H4C5 H4C6 H4C8 HAL HAO2 HAS2 HAS3 HBEGF HCAR2 HCAR3 HDAC1P2 HDC HECTD3 HEPHL1 HES1 HES2 HES7 HHAT
HIP1R HIVEP2 HK2 HLA-DOB HLA-DQA2 HLA-DQB2 HLF HMCN1 HMGA1P5 HMGB1P23 HMGB3P10 HMGB3P14 HMGB3P9 HMGCR HMGCS2 HMGN1P7 HNRNPA1P33 HNRNPA1P68 HNRNPLP1 HNRNPRP1 HOMER1 HOOK1 HOXA1 HOXA7 HOXC10
HOXC11 HOXC12 HOXC13 HOXC4 HOXC5 HOXC6 HOXC8 HOXC9 HOXD10 HOXD3 HOXD4 HOXD8 HOXD9 HPGD HPSE2 HR HRAS HRNR HS3ST2 HS3ST6 HSD11B1 HSD11B2 HSD3B1 HSD3BP2 HSD3BP4
HSD3BP5 HSF2BP HSPA12A HSPB8 HSPE1P11 HSPE1P13 HSPE1P19 HSPE1P28 HSPG2 HTR1DP1 HTR7 HTRA1 HYAL1 ID1 IDE IER3 IFFO2 IFI27 IFIH1 IFNK IFNLR1 IFNWP19 IGFBP3 IGFBP4 IGFBP6
IGFL1P1 IGFL2 IGFL3 IGFN1 IGHG2 IGSF10 IGSF22 IGSF3 IGSF9 IL13RA1 IL17RE IL18 IL18R1 IL1A IL1R1 IL1R2 IL1RN IL20 IL20RA IL20RB IL22RA1 IL22RA2 IL31RA IL33 IL33R
IL34 IL36B IL36G IL36R IL36RN IL37 IL4R IL6 IL7 INAVA INHBA INHBB INO80B INPP1 INSYN2A INVS IPPK IQANK1 IQCH IQCJ IRF6 IRX1 IRX2 IRX3 IRX4
IRX5 IRX6 ISLR ISM1 ITGA2 ITGA3 ITGA6 ITGA9 ITGAV ITGB4 ITGB5 ITGB6 ITGBL1 ITIH6 ITPKC ITPR3 ITPRID1 ITPRID2 ITPRIP IVL JADE3 JAG1 JAG2 JMJD7 JPH2
JUP KANK1 KANK4 KAZN KCNIP3 KCNK1 KCNK2 KCNK7 KCNS3 KCNU1 KCTD1 KCTD11 KCTD15 KCTD4 KCTD9 KDELR3 KDF1 KDM4E KDR KIAA0040 KIAA1217 KIAA1549L KIAA1671 KIF13B KIF16B
KIF26B KIFC2 KIFC3 KIRREL1 KITLG KLC3 KLF4 KLF5 KLHDC8B KLHL11 KLHL29 KLHL31 KLK1 KLK10 KLK11 KLK12 KLK13 KLK14 KLK5 KLK6 KLK7 KLK8 KLRF2 KLRG2 KPNA7
KPRP KRABD1 KRT1 KRT10 KRT12 KRT13 KRT14 KRT15 KRT16 KRT16P1 KRT16P2 KRT16P3 KRT16P6 KRT17 KRT17P1 KRT17P2 KRT17P3 KRT17P6 KRT19 KRT2 KRT223P KRT23 KRT24 KRT25 KRT27
KRT3 KRT31 KRT32 KRT33B KRT34 KRT38 KRT39 KRT4 KRT40 KRT5 KRT6A KRT6B KRT7 KRT71 KRT72 KRT73 KRT74 KRT75 KRT77 KRT78 KRT79 KRT80 KRT81 KRT83 KRT84
KRT85 KRT86 KRT8P31 KRT8P38 KRT9 KRTAP1-1 KRTAP1-5 KRTAP10-2 KRTAP16-1 KRTAP2-3 KRTAP29-1 KRTAP3-1 KRTAP4-1 KRTAP4-12 KRTAP5-10 KRTAP5-4 KRTAP5-5 KRTAP5-7 KRTAP5-8 KRTDAP KY LAD1 LAMA2 LAMA3 LAMA5
LAMB1 LAMB2 LAMB3 LAMB4 LAMC1 LAMC2 LAMP3 LARGE2 LCE2A LCE5A LCN2 LDHAL6B LEMD1 LGALS3 LGALS7 LGALS7B LGALSL LGR4 LGR5 LHFPL7 LIMA1 LIMK2 LIPK LIPM LIPN
LMNA LMO7 LMOD1 LORICRIN LOX LPAR1 LPAR3 LPAR5 LRATD1 LRCH1 LRIG3 LRIT2 LRP11 LRP1B LRP4 LRP5 LRRC1 LRRC15 LRRC8E LSR LTB4R LTB4R2 LTBP1 LTBP2 LTF
LUM LURAP1L LVRN LY6D LY6G6C LY6G6D LY6K LY75-CD302 LYNX1 LYPD2 LYPD3 LYPD5 LYPD6B LYVE1 MAB21L4 MAF MAFB MAGEA11 MAGEA4 MAL2 MALL MAMDC2 MAOA MAP3K6 MAP3K9
MAP7 MAPK13 MAPK15 MAPK6P3 MAPKBP1 MARK1 MARVELD1 MAS1L MAST4 MATN4 MBD2 MBOAT2 MC5R MCC MDFI ME1 MED28P3 MEDAG MEGF11 MEOX1 MEOX2 MET METRNL METTL21AP1 MFAP3L
MFAP4 MFAP5 MFN2 MFSD2A MFSD6 MGP MIA MICAL2 MICALL1 MID1 MID2 MINK1 MIPEP MITF MKRN2OS MKRN5P MLIP MMP1 MMP10 MMP12 MMP13 MMP14 MMP19 MMP2 MMP27
MMP28 MMP3 MMP7 MMRN2 MNMIP1 MOB3C MOCOS MOCS1 MOGAT1 MOGAT2 MOXD1 MPP7 MPZL2 MPZL3 MRC1 MRC2 MREG MRGPRX2 MRGPRX3 MROH2A MROH3P MROH6 MROH9 MSLN MSMB
MST1R MSX2 MT1E MT1P1 MT2A MTATP6P15 MTATP6P19 MTCL1 MTCO1P1 MTCO3P39 MTCYBP32 MTFR1 MTHFD1P1 MTMR11 MTND1P36 MTND2P2 MTND3P22 MTND5P26 MTNR1B MTRNR2L2 MTSS2 MTUS1 MUC1 MUC15 MUC16
MUC22 MUC7 MUCL1 MVK MXRA5 MXRA5Y MYBPHL MYCL MYEOV MYH14 MYH15 MYH16 MYO1B MYO1C MYO1D MYO1E MYO1H MYO5B MYOF MYZAP N4BP3 NAP1L4P1 NAV2 NBEAL2 NBL1
NCCRP1 NCF2 NCKAP5 NCS1 NDEL1 NDFIP2 NDRG1 NDST1 NDUFA8P1 NEB NEBL NECTIN1 NECTIN4 NEK11 NEMP2 NEO1 NET1 NEURL1B NFATC4 NFIL3 NFIX NGEF NGFR NHS NHSL3
NIBAN2 NID2 NIPAL1 NIPAL2 NIPAL4 NKD2 NKPD1 NKX1-2 NLRP10 NLRP3P1 NLRX1 NMNAT3 NMU NNMT NOD2 NOP9 NOTCH3 NPAS2 NPBWR1 NPNT NPR2 NPY4R NPY4R2 NRARP NRBP2
NRG1 NRG2 NRSN1 NSDHL NSG1 NT5C1B NT5E NTF4 NTRK2 NUAK1 NUP62CL NWD2 NXN NXPH4 NYNRIN OAS3 OBP2A OCA2 OCRL ODF4 OFD1P6Y OGN OLFML1 OLFML2A OLFML3
OMD OR10A2 OR10A3 OR10A6 OR10AB1P OR10Y1P OR1J2 OR1L3 OR1L4 OR2A13P OR2A3P OR2A7 OR2AO1P OR5BA1P OR5C1 OR5E1P OR7E100P OR7E13P OR7E28P OR7E2P OR7E62P OR7E91P OR7M1P OSBPL5 OSBPL9P4
OSCP1 OSMR OSR1 OSR2 OTOGL OTOP2 OTOP3 OTUB2 OTX1 OVCH2 OVOL1 OVOL2 OXCT2 OXGR1 P2RY1 P2RY2 P2RY4 P3H2 P4HA2 PACSIN3 PADI1 PADI3 PAICSP6 PAK6 PALLD
PALM2AKAP2 PALMD PAMR1 PANX1 PAPPA PARD3 PARD3B PARD6G PARVA PAX1 PAX3 PAX9 PCDH1 PCDH7 PCDHB14 PCDHGA11 PCDHGA2 PCDHGA7 PCDHGA9 PCDHGB1 PCDHGB3 PCDHGB4 PCDHGB5 PCDHGB7 PCDHGB9P
PCDHGC3 PCNPP3 PCP4L1 PCSK9 PDCD1LG2 PDGFRB PDLIM1 PDLIM4 PDZD2 PDZK1IP1 PDZRN3 PER3 PERM1 PERP PGAP2 PGF PGLYRP3 PGLYRP4 PGM2 PGR PHB1P12 PHB1P2 PHF2P2 PHKA1 PHKA1P1
PHLDA2 PHLDA3 PHLDB2 PI15 PI16 PI3 PI4K2A PIK3C2G PINX1 PIP PIP4K2C PITPNM3 PITX2 PKDREJ PKHD1L1 PKLR PKP1 PKP3 PLA2G2F PLA2G3 PLA2G4A PLA2G4D PLA2G4E PLA2G4F PLA2R1
PLAC1 PLAU PLB1 PLBD1 PLCB3 PLCD1 PLCG2 PLCH2 PLCZ1 PLD1 PLD2 PLEC PLEK2 PLEKHA7 PLEKHG1 PLEKHG3 PLEKHG4 PLEKHG5 PLEKHG6 PLEKHN1 PLET1 PLIN1 PLIN4 PLK2 PLP2
PLPP6 PLS3 PLSCR4 PLVAP PLXNA1 PLXNA2 PLXNB1 PLXNB3 PM20D1 PMEL PMEPA1 PMFBP1 PMP22 PMS2P9 PNLDC1 PNLIPRP3 PNPLA1 PNPLA3 PNPLA5 PODN POF1B POGLUT2P1 POLR1E POLR3B POLR3DP1
POLR3G PON3 POP1 POSTN POU2F3 POU3F1 POU4F3 PPARGC1A PPFIA3 PPFIBP2 PPIAP10 PPIC PPL PPM1J PPP1R13L PPP1R14C PPP1R3C PPP1R3D PPP2R2C PPP4R1 PPP4R4 PRB1 PRB2 PRDM1 PRDX3P4
PREP PRICKLE2 PRLR PROM2 PROS1 PRR15L PRR9 PRRG1 PRRG2 PRRG4 PRRX1 PRRX2 PRSS12 PRSS16 PRSS22 PRSS3 PRSS48 PRSS8 PSAPL1 PSCA PSG1 PSG4 PSG6 PSG7 PSG9
PSMC1P5 PSORS1C1 PSORS1C2 PTCHD3P1 PTGER3 PTGES PTGFR PTGFRN PTGS1 PTGS2 PTHLH PTK6 PTK7 PTPN13 PTPN14 PTPN20 PTPN21 PTPN3 PTPRF PTPRK PTPRQ PTPRU PTPRZ1 PVR PXDC1
PXDNL PYDC1 QRSL1P3 RAB11FIP1P1 RAB11FIP5 RAB23 RAB25 RAB27B RAB38 RAB7B RACGAP1 RAD51AP2 RAET1E RAET1G RAET1L RAPGEF5 RAPGEFL1 RAPH1 RARG RARRES1 RASAL1 RASIP1 RASSF10 RASSF9 RBBP8NL
RBFOX2 RBM17P2 RDH12 REC114 REEP4 RELL1 RERGL RETSAT RGL1 RGS20 RGS5 RGS9BP RHBDF1 RHBDL2 RHCG RHOD RHOV RIGI RIMS3 RIN1 RIOX2 RIPK4 RNASE7 RNASE8 RND3
RNF128 RNF144B RNF152 RNF169 RNF180 RNF19B RNF217 RNF223 RNF225 RNF32 RNF39 RNF43 ROBO1 ROPN1 ROPN1B ROR2 RORA RORC ROS1 RPL13AP5 RPL17P11 RPL17P17 RPL17P19 RPL21P32 RPL31P20
RPL7L1P12 RPL7L1P2 RPL9P16 RPS27P16 RPS3P2 RPS6KA4 RPSAP41 RPTN RRAD RSPO1 RTKN RTL1 RTN4RL1 RTTN RXRA RYR1 S100A11P1 S100A13 S100A16 S100A2 S100A3 S100A7 S100A7A S100A8 S100A9
S100P S1PR5 SAA1 SAA2 SAA2-SAA4 SAA4 SACK1A SACK1B SACK1C SACK1D SACK1F SACK1G SACK1H SAMD9 SASH1 SBNO2 SBSN SCARA3 SCARA5 SCEL SCFD2 SCGB1D2 SCN4B SCNN1A SCNN1B
SCNN1G SCRIB SCUBE2 SDC1 SDC4 SDCBP2 SDK1 SDR16C5 SDR42E1 SDR9C7 SEC14L2 SELE SELENOP SEMA3C SEMA3E SEMA3F SEMA3G SEMA4A SEMA4B SEPTIN10 SEPTIN8 SERINC2 SERPINA12 SERPINA3 SERPINA9
SERPINB12 SERPINB13 SERPINB2 SERPINB3 SERPINB4 SERPINB5 SERPINB7 SERPINB8 SERPINE1 SERPING1 SERTAD4 SETP5 SFN SFR1P1 SFRP1 SFRP2 SGCD SGK1 SGK2 SGMS1 SGMS2 SH2D4A SH2D5 SH3BP4 SH3BP5L
SH3D19 SH3PXD2A SH3PXD2B SH3RF2 SHB SHOX2 SHROOM2 SIK1 SIPA1L2 SIRPAP1 SLC10A6 SLC12A4 SLC13A2 SLC15A1 SLC16A14 SLC19A2 SLC20A2 SLC22A15 SLC22A23 SLC22A3 SLC24A3 SLC24A5 SLC25A15 SLC25A43 SLC26A7
SLC26A9 SLC27A4 SLC27A6 SLC28A3 SLC2A1 SLC2A12 SLC2A3P1 SLC2A9 SLC30A1 SLC31A2 SLC34A1 SLC35F2 SLC37A2 SLC39A2 SLC41A1 SLC44A3 SLC44A5 SLC45A2 SLC46A2 SLC47A2 SLC49A4 SLC4A11 SLC4A9 SLC5A1 SLC66A1LP
SLC6A10P SLC6A11 SLC6A14 SLC6A15 SLC6A2 SLC6A9 SLC7A1 SLC7A2 SLC7A5 SLC7A8 SLC9A2 SLC9A9 SLC9C1 SLCO2A1 SLIT3 SLITRK6 SLPI SLURP1 SMAD1 SMARCD2 SMARCE1P1 SMCO2 SMIM2 SMOC2 SMPDL3A
SMTN SMURF1 SMYD2 SNAI2 SNCG SNED1 SNRPGP4 SNX12 SNX18P3 SNX18P7 SNX33 SNX7 SOCS6 SOD3 SOSTDC1 SOWAHB SOWAHC SOX10 SOX15 SOX21 SOX7 SP6 SPAG1 SPAG17 SPARCL1
SPATA18 SPATA31F1 SPESP1 SPINK5 SPINK6 SPINK7 SPINT1 SPMAP2 SPMAP2L SPNS2 SPON1 SPR SPRR1B SPRR2A SPRR2D SPRR2F SPRR3 SPRTN SPRY4 SPSB1 SPTBN2 SPTBN5 SPTLC3 SPTSSB SQOR
SRD5A2 SRMS SRPX SRPX2 SRXN1 SRY SSH3 SSPN ST13P20 ST14 ST6GALNAC2 STAB2 STAP2 STARD13 STARD5 STC2 STEAP1 STEAP3 STEAP4 STIMATE STON2 STOX2 STRA8 STRCP1 STRN
STX19 STYK1 SUGCT SULF2 SULT1E1 SULT2B1 SUSD2 SUSD4 SVEP1 SVIL SVOPL SYCE3 SYNPO SYT14P1 SYT8 SYTL3 TACC2 TACR1 TACSTD2 TAF4B TAGLN TANC1 TANC2 TAS2R13 TAS2R3
TATDN1P1 TBC1D14 TBC1D16 TBC1D2 TBC1D22B TBC1D4 TBL1Y TBX15 TBX18 TBX3 TC2N TCEA1P4 TCEA3 TCF19 TCF20 TCHH TCN1 TCP11L2 TDRD15 TDRD5 TEAD1 TEAD3 TEAD4 TEF TENM2
TENM4 TENT5B TESK2 TEX101 TFAP2A TFAP2B TFAP2C TFCP2L1 TGFA TGFB2 TGFB3 TGFBI TGIF1P1 TGM1 TGM3 TGM4 TGM5 THBD THBS1 THBS2 THBS3 THBS4 THEM5 THNSL2 THRB
THRSP THSD1 THSD4 TIAM1 TIMP3 TINAGL1 TINCR TIPARP TJP1 TJP2 TLCD1 TLCD3A TLL1 TLN2 TLR2 TM4SF1 TM7SF2 TMBIM1 TMCC3 TMEM117 TMEM125 TMEM139 TMEM14EP TMEM154 TMEM164
TMEM171 TMEM184A TMEM185B TMEM237 TMEM238 TMEM238L TMEM253 TMEM254 TMEM265 TMEM40 TMEM45A TMEM45B TMEM51 TMEM54 TMEM63B TMEM79 TMEM86A TMEM95 TMPPE TMPRSS11A TMPRSS11D TMPRSS11E TMPRSS11F TMPRSS11GP TMPRSS13
TMSB4XP6 TMTC1 TMTC2 TNC TNFAIP1 TNFRSF10A TNFRSF12A TNFRSF19 TNFRSF6B TNFSF10 TNK1 TNN TNNI2 TNNT1 TNPO1P2 TNPO1P3 TNS4 TNXB TOM1L1 TOM1L2 TP53AIP1 TP63 TP73 TPBG TPD52L1
TPPP3 TPRG1 TPSAB1 TRBV29OR9-2 TREX2 TRIB1 TRIM16 TRIM29 TRIM32 TRIM47 TRIM55 TRIM62 TRIM63 TRIML1 TRIP10 TRIP6 TRMO TRPC6 TRPM1 TRPS1 TRPV3 TRPV4 TRPV6 TSHR TSKU
TSLP TSPAN1 TSPAN9 TSPYL6 TSSK1B TTC12 TTC22 TTC39A TTLL11 TUBA4A TUBAL3 TUBB6 TUBBP5 TUFT1 TULP3 TWIST1 TWIST2 TXNRD3 TYR TYRP1 UAP1 UBD UBE2D3P3 UCN2 UGT1A10
UGT1A4 UGT1A6 UGT1A7 UHRF2P1 ULBP2 UNC13B UNC5B UNC93A UNGP3 UPF3AP3 UPK2 USH1G USH2A USP17L1 USP17L4 USP2 USP31 USP40 USP43 VANGL1 VANGL2 VASN VAV3 VCAM1 VDR
VEGFC VGLL1 VIPR1 VIT VPS13D VPS26AP1 VPS26BP1 VSIG10L VSIG8 VSNL1 VTCN1 VWA1 VWA2 VWA5A VWA8 VWF WDR53 WDR72 WFDC10B WFDC12 WFDC2 WFDC3 WFDC5 WFDC6 WHR1
WLS WNT10A WNT16 WNT3 WNT3A WNT4 WNT5A WNT7A WNT7B WWC1 XCR1 XDH XG XKRX XPOTP1 YAP1 YES1 YOD1 ZAN ZBED2 ZBTB45P1 ZBTB45P2 ZBTB5 ZBTB7B ZBTB7C
ZC2HC1B ZC3H12A ZC3H12C ZDHHC1 ZDHHC23 ZDHHC5 ZDHHC9 ZEB2P1 ZFYVE9 ZG16B ZMYND19 ZNF165 ZNF185 ZNF219 ZNF304 ZNF311 ZNF324 ZNF324B ZNF33BP1 ZNF35 ZNF416 ZNF436 ZNF460 ZNF57 ZNF725P
ZNF726 ZNF732 ZNF736P9Y ZNF750 ZNF75BP ZNF77 ZNF805 ZNF81 ZNF812P ZNF823 ZNF860 ZNRF2 ZPLD1 ZSCAN12P1 ZSCAN31 ZW10
